Relations of Homo sapiens OR13J1 in curated interaction databases, through Pathway Commons

OR13J1 interacts with ATP2B3 (BioGRID) [PMID 33961781]; CCPG1 (BioGRID) [PMID 33961781]; FZD7 (BioGRID) [PMID 33961781]; GOLGA5 (BioGRID) [PMID 33961781]; HMGCR (BioGRID) [PMID 33961781]; MOSPD2 (BioGRID) [PMID 33961781]; SARAF (BioGRID) [PMID 33961781]; SLC41A3 (BioGRID) [PMID 33961781].